Organism: Homo sapiens
Source: Enrichr library BioPlex 2017
Set type: proteins that physically interact with the named protein or belong to its complex
Resource: http://bioplex.hms.harvard.edu/

Genes (19):
CEACAM21, CLU, DCDC2B, DDX39A, DKKL1, DNA2, IFNE, NXPH2, PCDHGB1, PDGFB, PPIAL4G, PRSS37, PSG8, RPL28, RRM2, SIRT6, XAGE1A, XCL1, ZBBX

Gene list: FAT4
